# MesenchymalStemCells_Nekanti09_24genes

Organism: Homo sapiens
Source: GeneSigDB
Tissue: Mesenchymal Stem Cells
Study organism: Human
Platform: RT-PCR
Source paper: PMID 20877435, Table21

Table 2. Comparison of transcription profile of stem cell and early lineage differentiation genes of Wharton’s Jelly-derived mesenchymal stem cells cultured under hypoxic and normoxic conditions. cDNA from four different samples (n=4) at passage 11 were pooled before being used in the array. Genes with > 1.5 fold change in expression are shown.

Genes (20):
CD34, CGB3, CRABP2, DES, DNMT3B, FLT1, FN1, GATA4, GATA6, GRB7, IFITM1, IL6ST, KIT, LAMC1, NOG, NR6A1, POU5F1, RUNX2, SERPINA1, SOX17
